Gene set: Heat shock protein 70, conserved site
Species: Homo sapiens
Database: Harmonizome dataset InterPro Predicted Protein Domain Annotations
Link: https://www.ebi.ac.uk/interpro/entry/IPR018181
Set type: protein domain
Association: protein-protein domain associations by sequence similarity to domain signatures
Measurement: association by computational motif search

Genes (13):
HSPA1L, HSPA13, HSPH1, HSPA1A, HSPA14, HSPA4, HYOU1, HSPA4L, HSPA9, HSPA8, HSPA5, HSPA2, HSPA6
